Gene set: Cri-Du-Chat syndrome
Species: Homo sapiens
Database: Enrichr library Jensen DISEASES
Set type: genes associated with a disease
Resource: http://diseases.jensenlab.org/

Genes (15):
DNAH5, SUB1, SDK1, HSA-MIR-579-3P, CDH12, ZFR, SLC15A4, MTMR12, ASAP2, NXT2, PTER, SEMA5A, CTNND2, TRPV6, ICE1
